# negative regulation of vitamin D biosynthetic process (GO:0010957)

Organism: Homo sapiens
Source: miEAA, GO Annotations indirect mature

microRNAs (69):
hsa-miR-335-5p, hsa-miR-548x-3p, hsa-miR-146b-5p, hsa-miR-5701, hsa-miR-138-5p, hsa-miR-183-5p, hsa-miR-26b-5p, hsa-miR-124-3p, hsa-miR-153-3p, hsa-miR-506-3p, hsa-miR-182-5p, hsa-miR-1238-3p, hsa-miR-548ah-3p, hsa-miR-339-3p, hsa-miR-139-5p, hsa-miR-548c-3p, hsa-miR-155-5p, hsa-miR-6792-3p, hsa-miR-548am-3p, hsa-miR-4287, hsa-miR-146a-5p, hsa-miR-181a-5p, hsa-miR-545-3p, hsa-miR-21-5p, hsa-miR-5582-3p,
hsa-miR-199a-5p, hsa-miR-22-3p, hsa-miR-489-3p, hsa-miR-148b-3p, hsa-miR-203a-3p, hsa-miR-9-5p, hsa-miR-204-5p, hsa-miR-30c-5p, hsa-miR-410-3p, hsa-miR-34b-3p, hsa-miR-486-5p, hsa-let-7a-5p, hsa-miR-4685-3p, hsa-miR-211-5p, hsa-miR-15a-5p, hsa-miR-30c-2-3p, hsa-miR-96-5p, hsa-miR-92a-3p, hsa-miR-30d-5p, hsa-miR-548aj-3p, hsa-miR-548j-3p, hsa-miR-7-5p, hsa-miR-30e-5p, hsa-miR-497-3p, hsa-miR-4691-5p,
hsa-miR-548aq-3p, hsa-miR-16-5p, hsa-miR-196b-5p, hsa-miR-548ae-3p, hsa-miR-630, hsa-miR-6832-3p, hsa-miR-30a-5p, hsa-miR-218-5p, hsa-miR-34a-5p, hsa-miR-6749-3p, hsa-miR-128-1-5p, hsa-miR-142-3p, hsa-miR-30b-5p, hsa-miR-1-3p, hsa-miR-670-3p, hsa-miR-128-3p, hsa-miR-34c-5p, hsa-miR-508-3p, hsa-miR-9-3p
